somatic cell of ovariole
Drosophila melanogaster, Alliance of Genome Resources curated wild-type expression

Somatic cell that is part of the ovariole. This does not include the ovarian sheath.

Identifier: FBbt:00006030
Parent terms: is a female-specific anatomical entity; is a somatic cell; part of ovariole
Child terms with annotated genes: germarium cap cell (25); follicle stem cell (15); follicle cell (444); escort cell (16); prefollicle cell (5); terminal filament cell (8)
Further genes annotated only to more specific terms: 457

Genes expressed here (11):
- arx (asterix): (oogenesis, in situ reporter) PMID:23913922; (oogenesis, protein expression) PMID:23913921; 2 more
- bab1 (bric a brac 1): (larval stage, in situ reporter) PMID:12324949; (larval stage, in situ reporter) PMID:17013875
- Cul2 (Cullin 2): (oogenesis, immunohistochemistry) PMID:26206612; (adult stage, immunohistochemistry) PMID:26206612
- Fs (Follistatin): (oogenesis, RNA in situ) PMID:18077144
- fs(1)Yb (female sterile (1) Yb): (adult stage, immunohistochemistry) PMID:19433453
- hts (hu li tai shao): (wandering third instar larval stage, immunohistochemistry) PMID:15182671
- nclb (no child left behind): (adult stage, immunohistochemistry) PMID:21752937
- Pxt (Peroxinectin-like): (oogenesis, RNA in situ) PMID:18216169
- shu (shutdown): (oogenesis, immunohistochemistry) PMID:22902557
- tj (traffic jam): (oogenesis, in situ reporter) PMID:22902557; (oogenesis stage S10, in situ reporter) PMID:28076795
- Tm1 (Tropomyosin 1): (adult stage, in situ reporter) PMID:27396338; (oogenesis, in situ reporter) PMID:27396338
